# clathrin coat assembly involved in endocytosis

Organism: Rattus norvegicus
Source: Gene Ontology annotations
Aspect: biological process
Evidence codes: ISO sequence orthology; ISS sequence or structural similarity

The process that results in the assembly of clathrin triskelia into a clathrin cage during endocytosis. Clathrin is recruited to the plasma membrane via interaction with scaffolding proteins that bridge between clathtin and cell surface receptors. Clathrin coat formation is concomittant with coated pit formation leading to endocytic vesicle formation.

Genes annotated directly (1):
- Dnm1 (dynamin 1): involved in, ISS; ISO

Identifier: GO:0099049
Parent terms: is a clathrin coat assembly; part of clathrin-dependent endocytosis
